Organism: Homo sapiens
Source: Harmonizome dataset Pathway Commons Protein-Protein Interactions
Set type: interacting protein
Association: protein-protein associations from low-throughput or high-throughput protein-protein interaction data
Measurement: association by data aggregation

Genes (60):
- FASN (fatty acid synthase)
- RHOT2 (ras homolog family member T2)
- RHOT1 (ras homolog family member T1)
- PNKD (PNKD metallo-beta-lactamase domain containing)
- HACL2 (2-hydroxyacyl-CoA lyase 2)
- CCT2 (chaperonin containing TCP1 subunit 2)
- NDUFS3 (NADH:ubiquinone oxidoreductase core subunit S3)
- ATP2A2 (ATPase sarcoplasmic/endoplasmic reticulum Ca2+ transporting 2)
- PARVB (parvin beta)
- MAGED1 (MAGE family member D1)
- SDF4 (stromal cell derived factor 4)
- SCO2 (synthesis of cytochrome C oxidase 2)
- AIFM1 (apoptosis inducing factor mitochondria associated 1)
- POLR2B (RNA polymerase II subunit B)
- CCT5 (chaperonin containing TCP1 subunit 5)
- IRS4 (insulin receptor substrate 4)
- HAUS5 (HAUS augmin like complex subunit 5)
- DPM1 (dolichyl-phosphate mannosyltransferase subunit 1, catalytic)
- RSU1 (Ras suppressor protein 1)
- CAD (carbamoyl-phosphate synthetase 2, aspartate transcarbamylase, and dihydroorotase)
- ABCE1 (ATP binding cassette subfamily E member 1)
- PRKDC (protein kinase, DNA-activated, catalytic subunit)
- VKORC1 (vitamin K epoxide reductase complex subunit 1)
- TRAFD1 (TRAF-type zinc finger domain containing 1)
- LPCAT1 (lysophosphatidylcholine acyltransferase 1)
- GCN1 (GCN1 activator of EIF2AK4)
- COXFA4 (cytochrome c oxidase associated subunit FA4)
- WDR6 (WD repeat domain 6)
- LRRK2 (leucine rich repeat kinase 2)
- RBBP7 (RB binding protein 7, chromatin remodeling factor)
- CCT6A (chaperonin containing TCP1 subunit 6A)
- SUMO2 (small ubiquitin like modifier 2)
- RAF1 (Raf-1 proto-oncogene, serine/threonine kinase)
- ACACA (acetyl-CoA carboxylase alpha)
- LONP1 (lon peptidase 1, mitochondrial)
- GLUD1 (glutamate dehydrogenase 1)
- ATAD3A (ATPase family AAA domain containing 3A)
- SSR1 (signal sequence receptor subunit 1)
- TRABD (TraB domain containing)
- FANCI (FA complementation group I)
- CLN6 (CLN6 transmembrane ER protein)
- LIMS1 (LIM zinc finger domain containing 1)
- PFKP (phosphofructokinase, platelet)
- CNNM3 (cyclin and CBS domain divalent metal cation transport mediator 3)
- STUB1 (STIP1 homology and U-box containing protein 1)
- ZNF568 (zinc finger protein 568)
- SEC61A1 (SEC61 translocon subunit alpha 1)
- TCP1 (t-complex 1)
- CDIPT (CDP-diacylglycerol--inositol 3-phosphatidyltransferase)
- CCT4 (chaperonin containing TCP1 subunit 4)
- TIMM50 (translocase of inner mitochondrial membrane 50)
- APP (amyloid beta precursor protein)
- HIPK3 (homeodomain interacting protein kinase 3)
- TECR (trans-2,3-enoyl-CoA reductase)
- CCT3 (chaperonin containing TCP1 subunit 3)
- PARVA (parvin alpha)
- CCT8 (chaperonin containing TCP1 subunit 8)
- AKAP8L (A-kinase anchoring protein 8 like)
- CCT7 (chaperonin containing TCP1 subunit 7)
- ILK (integrin linked kinase)

Set: LIMS2
LIM and senescent cell antigen-like domains 2. This gene encodes a member of a small family of focal adhesion proteins which interacts with ILK (integrin-linked kinase), a protein which effects protein-protein interactions with the extraceullar matrix. The encoded protein has five LIM domains, each domain forming two zinc fingers, which permit interactions which regulate cell shape and migration. A pseudogene of this gene is located on chromosome 4. Multiple transcript variants encoding different isoforms have been found for this gene. [provided by RefSeq, Nov 2011] (NCBI Entrez Gene Database, 55679)
Link: http://www.ncbi.nlm.nih.gov/gene/55679
